homoserine O-succinyltransferase activity
Pseudomonas aeruginosa PAO1, Gene Ontology annotations

Catalysis of the reaction: L-homoserine + succinyl-CoA = O-succinyl-L-homoserine + CoA.

Identifier: GO:0008899
Parent terms: is a O-succinyltransferase activity
Aspect: molecular function
Evidence codes: EXP inferred from experiment; IEA electronic annotation

Genes annotated directly (1):
- metXS: enables, EXP PMID:28581482; IEA
